# homogentisate phytyltransferase activity

Organism: Arabidopsis thaliana
Source: Gene Ontology annotations
Aspect: molecular function
Evidence codes: IBA biological aspect of ancestor; IDA direct assay; IEA electronic annotation; IMP mutant phenotype

Catalysis of the reaction: homogentisate + phytyl diphosphate + H+ = 2-methyl-6-phytyl-1,4-benzoquinone + CO2 + diphosphate. 2-methyl-6-phytyl-1,4-benzoquinone is also known as 2-methyl-6-phytylplastoquinol.

Genes annotated directly (1):
- HPT1 (homogentisate phytyltransferase 1): enables, IDA PMID:11706191; IMP PMID:15155886; IEA; IBA

Identifier: GO:0010176
Synonyms: HPT activity
Parent terms: is a homogentisate prenyltransferase activity
